ascospore-type prospore nucleus
Candida dubliniensis CD36, Gene Ontology annotations

Any nucleus that is part of a ascospore-type prospore.

Identifier: GO:1905754
Synonyms: cell nucleus of ascospore-type prospore; nucleus of ascospore-type prospore
Parent terms: is a nucleus; part of ascospore-type prospore
Aspect: cellular component
Evidence codes: IEA electronic annotation

Genes annotated directly (1):
- RPN1 (proteasome regulatory particle base subunit): located in, IEA
